# Apolipoprotein C-II associated Amyloidosis

Organism: Homo sapiens
Source: DISEASES (Jensen lab), knowledge channel; confidence from 1 to 5

Genes annotated directly: confidence 4, AmyCo (4):
APCS APOA4 APOC2 APOE

Identifier: AmyCo:25
